Organism: Homo sapiens
Source: Harmonizome dataset Pathway Commons Protein-Protein Interactions
Set type: interacting protein
Association: protein-protein associations from low-throughput or high-throughput protein-protein interaction data
Measurement: association by data aggregation

Genes (44):
ABCC4 ATP1B3 ATP6V0A2 BSG CD40 CD47 CD59 CD63 CLDND1 EMP1 EMP3 FAP GLMP HGSNAT ICAM2 IL13RA2 LAMP1 LAMP2 LNPEP MPZL1 MPZL2 NPC1 NPTN PACC1 PLPP2
PRNP PTPRJ SCARB2 SLC11A2 SLC12A2 SLC15A4 SLC29A1 SLC36A4 SLC3A2 SLC43A3 SLC46A1 SLC7A1 SLC9A7 SLCO3A1 SPPL2A SYPL1 TMEM181 TMEM87A TSPAN3

Gene list: ELTD1
adhesion G protein-coupled receptor L4.  (NCBI Entrez Gene Database, 64123)
Link: http://www.ncbi.nlm.nih.gov/gene/64123
